bis(5'-adenosyl)-triphosphatase activity
Danio rerio, Gene Ontology annotations

Catalysis of the reaction: P(1),P(3)-bis(5'-adenosyl) triphosphate + H2O = ADP + AMP + 2 H+.

Identifier: GO:0047710
Parent terms: is a pyrophosphatase activity
Aspect: molecular function
Evidence codes: IBA biological aspect of ancestor; IEA electronic annotation

Genes annotated directly (2):
- enpp5 (ectonucleotide pyrophosphatase/phosphodiesterase 5): enables, IEA
- enpp4 (ectonucleotide pyrophosphatase/phosphodiesterase 4): enables, IEA; IBA
